Organism: Homo sapiens
Source: Enrichr library lncHUB lncRNA Co-Expression
Set type: genes whose expression correlates most with the named gene across public RNA-seq samples
Resource: https://amp.pharm.mssm.edu/lnchub/

Genes (100):
ADGRF4, ADORA2B, ALS2CL, ANXA2, ANXA8, ANXA8L1, ARHGEF16, ARPC5L, BAK1, BMAL2, C19orf33, CAPN1, CBLC, CDA, CDCP1, CLMB, CLTB, CRYBG2, DTX2, DUSP7, EFNB1, EIF6, EPHA2, ETV7, EVPL,
FUT3, GJB3, GJB4, GJB5, GNA15, GPR157, GPR87, GRHL1, HCAR2, HCAR3, HES2, IER5, IL4R, INAVA, ITGB4, JPT1, KCTD11, KLC3, KRT23, KRT80, LAD1, LAMB3, LYPD3, MEAK7, MST1R,
MYLK4, NDFIP2, NECTIN1, NECTIN4, NET1, OVOL1, P2RY2, PKP3, PLEK2, PLEKHN1, PLP2, PPP1R13L, PROM2, PRSS22, PTK6, REEP4, RHBDL2, RHOD, RIN1, RNF149, RPS6KA4, S100A10, S100A11, S100A14, S100A16,
S100A2, S100A9, SACK1A, SACK1H, SDC1, SEMA4B, SERPINB1, SERPINB5, SFN, SH2D3A, SIRT7, SLC16A3, SMCO2, TINAGL1, TMEM184A, TMEM250, TMEM40, TMEM54, TMPRSS4, TNFRSF10A, TUBA4A, TXNDC17, UCHL3, ULBP2, ZDHHC12

Gene list: LINC02678
